thyroid primordium mesenchyme
Mus musculus, Alliance of Genome Resources curated wild-type expression

Identifier: EMAPA:16362
Parent terms: is a foregut diverticulum mesenchyme; is a foregut mesenchyme; part of thyroid primordium
Aspect: anatomical structure

Genes expressed here (2):
- Fgf10 (fibroblast growth factor 10): (TS13, RNA in situ) PMID:15328022
- Tbx1 (T-box 1): (TS13, knock-in reporter) PMID:19389367
